TMEM132E-DT (Homo sapiens): relations recorded in MSigDB transcription factor motif sets

TMEM132E-DT has its expression controlled by ALX1; ARNT; EBF2; GTF3A; HAND1; HIF1A; HNF4A; MAX; MAZ; MYB; MYC; MYCN; NR6A1; PITX2; POU2F1; SP1; TRAF4; VDR; ZBTB14; ZIC2.